Organism: Homo sapiens
Source: Harmonizome dataset CTD Gene-Chemical Interactions
Set type: chemical
Association: gene-chemical associations by manual literature curation
Measurement: association by literature curation

Genes (21):
APEX1, BIRC5, CASP3, CASP8, CD38, CD69, CLU, CXCL8, CYP1A1, CYP1A2, EPO, IFNA1, IFNA2, MAP3K1, MAPK1, MAPK3, MCL1, MGMT, SLC2A1, TNFSF10, VEGFA

Gene set: Dacarbazine
A monocarboxylic acid amide that is 1H-imidazole-4-carboxamide which is substituted at position 5 by a 3,3-dimethyltriaz-1-en-1-yl group. It is used for the treatment of metastatic malignant melanoma, and in combination with other drugs for the treatment of Hodgkin's disease and soft-tissue sarcoma. (Chemical Entities of Biological Interest Ontology, CHEBI_4305)
Link: http://ctdbase.org/detail.go?type=chem&acc=D003606
